Gene list: membrane lipid biosynthetic process (GO:0046467)
Species: Caenorhabditis elegans
Database: WormEnrichr library GO Biological Process 2018
Set type: genes annotated to a Gene Ontology biological process

Genes (19):
- elo-1 (Long chain fatty acid elongase 1)
- elo-2 (Long chain fatty acid elongase 2)
- elo-3 (Putative fatty acid elongase 3)
- elo-4 (Putative fatty acid elongase 4)
- elo-5 (Long chain fatty acid elongase 5)
- elo-6 (Long chain fatty acid elongase 6)
- elo-7 (Elongation of very long chain fatty acids protein)
- elo-8 (Elongation of very long chain fatty acids protein;Very-long-chain 3-oxoacyl-CoA synthase)
- elo-9 (Elongation of very long chain fatty acids protein)
- F22F7.2 (Saccharopine dehydrogenase NADP binding domain-containing protein)
- F53B1.2 (Sphingomyelin synthase-related 1)
- hpo-8 (Very-long-chain (3R)-3-hydroxyacyl-CoA dehydratase hpo-8)
- ldp-1 (Lipid droplet localized protein)
- R10E4.9 (Very-long-chain (3R)-3-hydroxyacyl-CoA dehydratase)
- sms-1 (Phosphatidylcholine:ceramide cholinephosphotransferase 1)
- sms-2 (Phosphatidylcholine:ceramide cholinephosphotransferase 2)
- sms-3 (Putative phosphatidylcholine:ceramide cholinephosphotransferase 3;Sphingomyelin synthase-like domain-containing protein)
- sms-5 (Sphingomyelin synthase-related 2)
- Y37E11AM.3 (3-dehydrosphinganine reductase;3-ketodihydrosphingosine reductase)
